GO term: iodide transport
Species: Sus scrofa
Database: Gene Ontology annotations
Description: The directed movement of iodide into, out of or within a cell, or between cells, by means of some agent such as a transporter or pore.
Identifier: GO:0015705
Parent terms: is a monoatomic anion transport; is a inorganic anion transport
Child terms with annotated genes: iodide transmembrane transport (1)
Aspect: biological process
Evidence codes: IEA electronic annotation

Genes annotated directly: involved in, IEA (4):
- KCNQ1 (potassium voltage-gated channel subfamily Q member 1)
- SLC26A7 (solute carrier family 26 member 7)
- SLC5A5 (solute carrier family 5 member 5)
- SLC5A8 (solute carrier family 5 member 8)

Further genes annotated to more specific terms (1):
SLC5A6
